Organism: Homo sapiens
Source: Harmonizome dataset TargetScan Predicted Nonconserved microRNA Targets
Set type: microRNA
Association: target gene-microRNA associations predicted using nonconserved miRNA seed sequences
Measurement: association by computational motif search

Genes (363):
TTC21B, DEFA4, TBC1D32, INF2, ANAPC7, NTF4, DEFA1B, TRIM6-TRIM34, RFX6, SGPP1, IRAK3, DEFA1, TRIM34, ADCK1, PHTF2, MEAK7, DEFA3, KCNJ1, UBXN8, ITGA4, NTS, KRTAP1-5, NR2C1, EPB41L5, MCF2,
GCSH, POTEH, POTEM, PLAUR, DAPK2, MBD4, EDNRB, PRKACB, ZNF132, TULP4, MRPL17, KCNT2, KCNK2, ST18, POTEG, ASB11, OR2C3, MLXIP, YY2, FLJ44635, ARHGAP36, CATSPERT, OTOR, NOL6, KREMEN1,
OTUD3, VPS4B, VGLL1, PRMT2, FAM149B1, GGACT, SLAIN1, BFAR, STK16, VPS13C, ASAP3, STN1, POLR1E, MICU1, MICOS10, CERKL, ZCCHC8, PCGF6, MGAT3, ZNF233, ARSB, TMIE, RASGRF1, SLC39A8, SLC11A2,
TFCP2L1, TRIM64B, ALKBH4, HGF, ERN2, RAB39B, RILP, ZNF322, DUXA, TRIM64, EVA1B, CHI3L1, BPNT1, TMPRSS4, HCLS1, COMMD9, SGK1, C1QTNF5, MTFR1, IGSF5, SIAH3, RUBCN, ZNF322P1, TIPE3, RMI1,
PRDM16, TAS2R38, LIMA1, FSD1L, BCR, YTHDF1, RBM12B, PRH2, CIAO1, TMEM44, CHRNB3, RHOG, RNF126, ZWINT, TMEM74B, NIPAL1, JPT2, ABI2, PCDHB11, DNAJC12, CAPSL, CCL8, C21orf58, CES5A, MMRN1,
SULT1E1, NAA16, RPN2, IP6K3, TTC38, CUL4B, SACK1E, CXCR1, LSM11, SNAP91, CTSH, APLN, PLAAT5, LRBA, R3HCC1L, ABCC11, PYCR3, ANLN, CFAP97, MTM1, CCNDBP1, BUB3, DERL3, SYTL5, ZNF532,
DCLRE1C, PRMT2IP, CACUL1, NLGN4Y, RHEX, MRTO4, ZNFX1, CTNND1, TARDBP, GPKOW, PDCD2, HNRNPC, KLHL26, NHLRC3, PIGL, ZNF18, BAG2, SAP18, RNF8, ATMIN, EPPIN-WFDC6, DIPK2B, RADX, HHAT, TMEM200A,
GGT6, THAP12, FAM229B, RPS20, SYNE4, CAND1, SPOPL, LRRC8E, RBP1, GDF2, MSMO1, RFK, CD200, KRT74, NAT10, CCDC28A, GLS, DENND1A, PRDM13, PLEKHG5, CLDN4, POLR2D, CCSER1, EXO5, CD19,
FGF23, C17orf58, TMPRSS6, ZC3HAV1, RFTN1, SKA1, MTG2, PHF20, C8orf74, ABLIM2, SYNPO, ATP6V0D2, NCAPH2, SLA, MCPH1, MOBP, CEP126, STOML3, SLC38A10, EGLN3, GDPD5, TCTN2, ANGEL2, ZNF674, LIPT2,
BMF, UBTD2, CCM2L, ZNF595, MFRP, RLBP1, NCOA3, FANCE, CYP3A43, GOLGA3, TAF1C, SMCO1, GRIPAP1, TSPAN3, CHSY3, PRPF4, MRPL4, TPT1, TTBK2, MKI67, PTPRJ, RPL32, KCNK6, PDS5A, RASA4,
NUDT15, HFE, BCAM, MAP3K13, ZDHHC21, TIGAR, RND2, ARAP2, ZDHHC19, RTL6, ITGA1, GTSE1, FMNL2, PEX19, RNF166, ANKEF1, ORAI2, H2BC21, SAP30L, KCNJ3, ABCF2, STRADA, RPUSD1, LINC02693, RBM3,
KIF1C, CLN5, ESS2, CENPH, CD164, GJB7, SOHLH1, EPS15, CLDN7, RCAN1, BCLAF1, SPHKAP, CYP3A4, KRT82, RNF125, ENTR1, EPHA10, FAM220A, AAGAB, DOCK1, SRRM4, ACKR2, LDHB, SERF1A, THEM4,
PGAM5, EXOC4, SERF1B, MTA1, CACNB4, ZNF551, TSG101, XDH, NANOS2, BST2, MAP3K3, LRRTM3, FAM3B, RIPPLY1, APH1A, CLDN18, SERPINF2, KCNJ5, TRUB1, SELENOV, CASP3, ETV5, PDE8B, FYTTD1, CSAD,
MFSD12, NR1I2, TOP3A, FZD5, EPO, TMPRSS11D, GABPB1, TMEM9B, MPV17L, TAB1, BTBD3, DUSP7, MRPL42, ZSCAN20, PEX12, ZBTB18, PCSK9, GIMAP5, ARSI, DDX19A, FOXN3, FMNL3, CCBE1, SARAF, HNF1A,
MVB12B, NDUFAF4, ZNF19, IMPG2, FERMT3, UBA52, LINC01600, HSD11B1, HTATIP2, GIMAP1-GIMAP5, GNPNAT1, ITSN2, PYROXD1

Set: hsa-miR-3670
Link: http://www.targetscan.org/cgi-bin/targetscan/vert_70/targetscan.cgi?mirg=hsa-miR-3670
